Relations of Homo sapiens MSLNL in curated interaction databases, through Pathway Commons

MSLNL interacts with ANLN (BioGRID) [PMID 31586073]; CHMP4B (BioGRID) [PMID 31586073]; CHMP4C (BioGRID) [PMID 31586073]; ECT2 (BioGRID) [PMID 31586073]; KIF23 (BioGRID) [PMID 31586073].